Human papillomavirus infection
Rattus norvegicus, miEAA, KEGG mature

microRNAs (42):
rno-let-7a-5p, rno-let-7i-5p, rno-miR-106b-5p, rno-miR-124-3p, rno-miR-129-5p, rno-miR-132-3p, rno-miR-144-3p, rno-miR-145-5p, rno-miR-146a-5p, rno-miR-150-5p, rno-miR-16-5p, rno-miR-181a-5p, rno-miR-199a-5p, rno-miR-19b-3p, rno-miR-200a-3p, rno-miR-203a-3p, rno-miR-21-3p, rno-miR-21-5p, rno-miR-212-3p, rno-miR-216a-5p, rno-miR-221-3p, rno-miR-222-3p, rno-miR-26a-5p, rno-miR-26b-5p, rno-miR-290,
rno-miR-29a-3p, rno-miR-29b-3p, rno-miR-30a-5p, rno-miR-30b-5p, rno-miR-30c-1-3p, rno-miR-30c-5p, rno-miR-322-5p, rno-miR-338-3p, rno-miR-34a-3p, rno-miR-34a-5p, rno-miR-351-5p, rno-miR-378a-3p, rno-miR-384-5p, rno-miR-652-3p, rno-miR-93-5p, rno-miR-98-5p, rno-miR-9a-5p
